Compound: PD170103
Species: Homo sapiens
Database: Probes & Drugs

Targets (4):
- CCNH (cyclin H): biochemical pActivity 5.29
- CDK13 (cyclin dependent kinase 13): covalent
- CDK7 (cyclin dependent kinase 7): biochemical pActivity 5.29
- MNAT1 (MNAT1 component of CDK activating kinase): biochemical pActivity 5.29
